Organism: Mus musculus
Source: miEAA, GO Annotations indirect mature

microRNAs (2):
mmu-miR-15a-5p mmu-miR-425-5p

microRNA set: positive regulation of adenylate cyclase-inhibiting dopamine receptor signaling pathway (GO:1904992)
